hydro-lyase activity
Rattus norvegicus, Gene Ontology annotations

Catalysis of the cleavage of a carbon-oxygen bond by elimination of water.

Identifier: GO:0016836
Parent terms: is a carbon-oxygen lyase activity
Child terms with annotated genes: aconitate hydratase activity (3); carbonate dehydratase activity (17); cystathionine beta-synthase activity (1); enoyl-CoA hydratase activity (13); fumarate hydratase activity (1); methylglutaconyl-CoA hydratase activity (1); phosphopyruvate hydratase activity (4); porphobilinogen synthase activity (1); uroporphyrinogen-III synthase activity (2); 4-alpha-hydroxytetrahydrobiopterin dehydratase activity (1); GDP-mannose 4,6-dehydratase activity (1); dTDP-glucose 4,6-dehydratase activity (1); urocanate hydratase activity (1); cyanamide hydratase activity (2); (3R)-hydroxyacyl-[acyl-carrier-protein] dehydratase activity (2); glyoxalase III activity (3); 3alpha,7alpha,12alpha-trihydroxy-5beta-cholest-24-enoyl-CoA hydratase activity (1); methylthioribulose 1-phosphate dehydratase activity (1); ATP-dependent NAD(P)H-hydrate dehydratase activity (1); D-glutamate cyclase activity (1); itaconyl-CoA hydratase activity (1); UDP-glucose 4,6-dehydratase activity (1); hydroperoxy icosatetraenoate dehydratase activity (8); glyoxalase (glycolic acid-forming) activity (1)
Aspect: molecular function
Evidence codes: IBA biological aspect of ancestor; IEA electronic annotation; ISO sequence orthology

Genes annotated directly (7):
- Echdc3 (enoyl CoA hydratase domain containing 3): enables, IBA
- Ca11 (carbonic anhydrase 11): enables, IBA
- Naxd (NAD(P)HX dehydratase): enables, IEA
- Ca1 (carbonic anhydrase 1): enables, IEA; ISO
- Cyp2s1 (cytochrome P450, family 2, subfamily s, polypeptide 1): enables, IEA; ISO
- Tgds (TDP-glucose 4,6-dehydratase): enables, IEA
- Ca10 (carbonic anhydrase 10): enables, IBA

Further genes annotated to more specific terms (55):
- Alox15 (arachidonate 15-lipoxygenase)
- Echdc2 (enoyl CoA hydratase domain containing 2)
- Ca14 (carbonic anhydrase 14)
- Ca5b (carbonic anhydrase 5B)
- Echs1 (enoyl-CoA hydratase, short chain 1)
- Ca7 (carbonic anhydrase 7)
- Ca13 (carbonic anhydrase 13)
- Cyp1a1 (cytochrome P450, family 1, subfamily a, polypeptide 1)
- Ca6 (carbonic anhydrase 6)
- Aco2 (aconitase 2)
- Fasn (fatty acid synthase)
- Hmbs (hydroxymethylbilane synthase)
- Uroc1 (urocanate hydratase 1)
- Aloxe3 (arachidonate epidermal lipoxygenase 3)
- Gatd1 (glutamine amidotransferase class 1 domain containing 1)
- Auh (AU RNA binding methylglutaconyl-CoA hydratase)
- Cyp1b1 (cytochrome P450, family 1, subfamily b, polypeptide 1)
- Eno4 (enolase 4)
- Hacd1 (3-hydroxyacyl-CoA dehydratase 1)
- Tbxas1 (thromboxane A synthase 1)
- Ca2 (carbonic anhydrase 2)
- Eno3 (enolase 3)
- Cdyl (chromodomain Y-like)
- Hacd4 (3-hydroxyacyl-CoA dehydratase 4)
- Fh (fumarate hydratase)
- Ptgis (prostaglandin I2 synthase)
- Dglucy (D-glutamate cyclase)
- Park7 (Parkinsonism associated deglycase)
- Ca9 (carbonic anhydrase 9)
- Apip (APAF1 interacting protein)
- Ehhadh (enoyl-CoA hydratase and 3-hydroxyacyl CoA dehydrogenase)
- ENSRNOG00000069013
- Hadha (hydroxyacyl-CoA dehydrogenase trifunctional multienzyme complex subunit alpha)
- Alad (aminolevulinate dehydratase)
- Ca13l1 (carbonic anhydrase 13 like 1)
- Hacd2 (3-hydroxyacyl-CoA dehydratase 2)
- Rpp14 (ribonuclease P/MRP subunit p14)
- Ireb2 (iron responsive element binding protein 2)
- Ca5a (carbonic anhydrase 5A)
- Ca12 (carbonic anhydrase 12)
- Ca3 (carbonic anhydrase 3)
- Hacd3 (3-hydroxyacyl-CoA dehydratase 3)
- Cbs (cystathionine beta synthase)
- Eno1 (enolase 1)
- AABR07054614.1
- Aco1 (aconitase 1)
- Hsd17b4 (hydroxysteroid (17-beta) dehydrogenase 4)
- Ca4 (carbonic anhydrase 4)
- Uros (uroporphyrinogen III synthase)
- Gmds (GDP-mannose 4, 6-dehydratase)
- Cyp1a2 (cytochrome P450, family 1, subfamily a, polypeptide 2)
- Pcbd1 (pterin-4 alpha-carbinolamine dehydratase 1)
- Ca15 (carbonic anhydrase 15)
- Eno2 (enolase 2)
- Ca8 (carbonic anhydrase 8)
